GO term: myosin light chain kinase activity
Species: Homo sapiens
Database: Gene Ontology annotations
Description: Catalysis of the reaction: ATP + myosin-light-chain = ADP + myosin-light-chain phosphate.
Identifier: GO:0004687
Synonyms: myosin-light-chain kinase activity
Parent terms: is a protein serine/threonine kinase activity
Aspect: molecular function
Evidence codes: EXP inferred from experiment; IBA biological aspect of ancestor; IDA direct assay; IEA electronic annotation; ISS sequence or structural similarity; TAS traceable author statement

Genes annotated directly (4):
- MYLK (myosin light chain kinase): enables, EXP PMID:11113114; IDA (directly positively regulates structural constituent of cytoskeleton) PMID:11113114; IDA PMID:16284075; TAS PMID:8575746; 2 more
- MYLK2 (myosin light chain kinase 2): enables, IDA PMID:16448786; IEA; ISS; IBA
- MYLK3 (myosin light chain kinase 3): enables, IEA; ISS; IBA
- MYLK4 (myosin light chain kinase family member 4): enables, IBA
